Organism: Mus musculus
Source: RegNetwork

Targets (10):
- Dlg4 (discs large MAGUK scaffold protein 4)
- Htt (huntingtin)
- Naa15 (N(alpha)-acetyltransferase 15, NatA auxiliary subunit)
- Pnn (pinin)
- Pou5f1 (POU domain, class 5, transcription factor 1)
- Prmt5 (protein arginine N-methyltransferase 5)
- Sf3b1 (splicing factor 3b, subunit 1)
- Smn1 (survival motor neuron 1)
- Srsf1 (serine and arginine-rich splicing factor 1)
- U2af2 (U2 small nuclear ribonucleoprotein auxiliary factor (U2AF) 2)

Regulator: Tcerg1 (transcription elongation regulator 1 (CA150))
